Organism: Homo sapiens
Source: Probes & Drugs

Targets (8):
- SLC18A3 (solute carrier family 18 member A3): biochemical pActivity 6.24
- CHRM1 (cholinergic receptor muscarinic 1): antagonist; biochemical pActivity 10.7
- CHRM5 (cholinergic receptor muscarinic 5): antagonist; biochemical pActivity 10.46
- GPM3: biochemical pActivity 8.98
- CHRM4 (cholinergic receptor muscarinic 4): biochemical pActivity 9.7
- CHRM3 (cholinergic receptor muscarinic 3): biochemical pActivity 9.7
- MACHR-A: biochemical pActivity 9.3
- CHRM2 (cholinergic receptor muscarinic 2): antagonist; biochemical pActivity 10.35

Compound: [3H]QNB
